Senior-Boichis syndrome ORPHA:84081
Homo sapiens, Enrichr library Orphanet Augmented 2021

Set type: genes associated with a disease
Resource: http://www.orphadata.org/

Genes (102):
ABI2 AK7 ARFGEF3 ARHGAP5 ARMC9 BMPR1A CC2D2A CCDC148 CCDC40 CEP112 CFAP206 CFAP263 CFAP43 CFAP52 CPLANE1 CSPP1 CXADR DCBLD2 DCDC1 DCDC2 DNAAF4 DNAH14 DNAH5 DNAH7 DNAI1
DNAI4 DNAJC10 DNAL1 DOCK7 DPY19L4 DYNC2H1 DYNC2LI1 DZIP3 EFCAB11 EFCAB6 EFHC1 ENAH ENO4 FAM161A FAM227A FARP1 FBXL2 FBXO16 FBXO36 GPATCH2 HACD3 HSPA4L IFT22 IFT56 IFT80
IFT81 INTU IQCH IQCK IQUB KAAG1 KIAA1549 KIF3A LCA5 LCA5L LRRC49 LRRIQ1 MATCAP2 MDH1B MNS1 MOK MRTFB NCKAP1 NME7 NPHP1 NUBPL PACRGL PARD6B PLEKHA5 PPIL6
PPP1R9A PRKAA2 PTGR2 PTPN3 RASEF RHPN2 RPGRIP1L SAMD15 SHANK2 SPATA17 SPICE1 SRGAP1 STXBP4 TCTN1 TCTN2 TEX9 TMEM231 TMEM232 TMEM67 TMTC3 TOM1L1 TSPAN6 TTC8 UGGT2 VEZT
ZBBX ZC3H14
